Organism: Caenorhabditis elegans
Source: WormEnrichr library GO Cellular Component 2018
Set type: genes annotated to a Gene Ontology cellular component

Genes (10):
mix-1, hcp-4, dscc-1, knl-2, smc-4, wrn-1, ceh-37, hrpa-1, hcp-3, him-6

Set: chromosomal region (GO:0098687)
